regulation of behavioral fear response
Mus musculus, Gene Ontology annotations

Any process that modulates the frequency, rate or extent of behavioral fear response.

Identifier: GO:2000822
Synonyms: regulation of behavioural fear response
Parent terms: is a regulation of defense response; is a regulation of behavior; is a regulation of fear response
Regulates: regulates behavioral fear response
Child terms with annotated genes: negative regulation of behavioral fear response (3); positive regulation of behavioral fear response (11)
Aspect: biological process
Evidence codes: IEA electronic annotation; IMP mutant phenotype; ISO sequence orthology

Genes annotated directly (5):
- Apoe (apolipoprotein E): involved in, IEA; ISO
- Ephb2 (Eph receptor B2): involved in, ISO; IEA
- Ntsr1 (neurotensin receptor 1): involved in, ISO; IEA
- Rag1 (recombination activating 1): involved in, ISO; IEA
- Shank3 (SH3 and multiple ankyrin repeat domains 3): involved in, IMP PMID:21423165

Further genes annotated to more specific terms (13):
Mef2c Grp Gja1 Cckbr Drd1 Npas2 Drd2 Penk Grpr Cck Crh Ucn Nr3c1
